BDH1
Homo sapiens, miEAA, NPInter mature

microRNAs (30):
- hsa-miR-340-3p
- hsa-miR-2116-3p
- hsa-miR-376a-5p
- hsa-miR-202-3p
- hsa-miR-4306
- hsa-miR-125a-3p
- hsa-miR-668-3p
- hsa-miR-216b-5p
- hsa-miR-185-3p
- hsa-miR-1296-5p
- hsa-miR-576-3p
- hsa-miR-653-5p
- hsa-miR-33a-3p
- hsa-miR-4319
- hsa-miR-4324
- hsa-miR-142-3p
- hsa-miR-1179
- hsa-miR-125b-1-3p
- hsa-miR-527
- hsa-miR-10b-3p
- hsa-miR-889-3p
- hsa-miR-143-3p
- hsa-miR-224-3p
- hsa-miR-874-3p
- hsa-miR-302a-3p
- hsa-miR-518a-3p
- hsa-miR-4307
- hsa-miR-10a-3p
- hsa-miR-1267
- hsa-miR-642a-5p
